Organism: Gallus gallus
Source: miEAA, miRBase Chromosomes precursor

microRNAs (17):
- gga-mir-12230
- gga-mir-1705
- gga-mir-219a
- gga-mir-1753
- gga-mir-3528
- gga-mir-181b-2
- gga-mir-199-1
- gga-mir-219b
- gga-mir-6712
- gga-mir-181a-2
- gga-mir-7441
- gga-mir-455
- gga-mir-6696
- gga-mir-7442
- gga-mir-1465
- gga-mir-126
- gga-mir-1707

microRNA set: Chromosome 17
